# Conventional dendritic cell 1(cDC1), Lung, Lung tumour

Organism: Homo sapiens
Source: CellMarker 2.0
Tissue: Lung
Condition: Lung tumour

Marker genes (2):
- CLEC9A (C-type lectin domain containing 9A): review (PMID 32203281)
- XCR1 (X-C motif chemokine receptor 1): review (PMID 32203281)

Papers: The expanding landscape of inflammatory cells affecting cancer therapy. Nature biomedical engineering 2020 (PMID 32203281)
